Organism: Homo sapiens
Source: Enrichr library Orphanet Augmented 2021
Set type: genes associated with a disease
Resource: http://www.orphadata.org/

Genes (101):
- ADAT3 (adenosine deaminase tRNA specific 3)
- ADCK5 (aarF domain containing kinase 5)
- ADRM1 (ADRM1 26S proteasome ubiquitin receptor)
- ANTKMT (adenine nucleotide translocase lysine methyltransferase)
- ARMC6 (armadillo repeat containing 6)
- ATAD3A (ATPase family AAA domain containing 3A)
- ATG101 (autophagy related 101)
- BOP1 (BOP1 ribosomal biogenesis factor)
- CCDC137 (coiled-coil domain containing 137)
- CHMP1A (charged multivesicular body protein 1A)
- CTU2 (cytosolic thiouridylase subunit 2)
- CYC1 (cytochrome c1)
- DDOST (dolichyl-diphosphooligosaccharide--protein glycosyltransferase non-catalytic subunit)
- DDX49 (DEAD-box helicase 49)
- DDX54 (DEAD-box helicase 54)
- DOHH (deoxyhypusine hydroxylase)
- DPP3 (dipeptidyl peptidase 3)
- DYNC2I2 (dynein 2 intermediate chain 2)
- EIF5A (eukaryotic translation initiation factor 5A)
- EIF6 (eukaryotic translation initiation factor 6)
- EXOSC4 (exosome component 4)
- FAAP100 (FA core complex associated protein 100)
- FAM174C (family with sequence similarity 174 member C)
- FARSA (phenylalanyl-tRNA synthetase subunit alpha)
- FBXL6 (F-box and leucine rich repeat protein 6)
- FLYWCH2 (FLYWCH family member 2)
- FPGS (folylpolyglutamate synthase)
- GFER (growth factor, augmenter of liver regeneration)
- GFUS (GDP-L-fucose synthase)
- GPAA1 (glycosylphosphatidylinositol anchor attachment 1)
- GPS1 (G protein pathway suppressor 1)
- HGH1 (HGH1 cochaperone)
- HSF1 (heat shock transcription factor 1)
- HSPBP1 (HSPA (Hsp70) binding protein 1)
- IFRD2 (interferon related developmental regulator 2)
- INTS5 (integrator complex subunit 5)
- KLHL17 (kelch like family member 17)
- LMAN2 (lectin, mannose binding 2)
- LRFN4 (leucine rich repeat and fibronectin type III domain containing 4)
- LRRC14 (leucine rich repeat containing 14)
- MOGS (mannosyl-oligosaccharide glucosidase)
- MPG (N-methylpurine DNA glycosylase)
- MRPL12 (mitochondrial ribosomal protein L12)
- MRPS2 (mitochondrial ribosomal protein S2)
- MYDGF (myeloid derived growth factor)
- NCLN (nicalin)
- NELFB (negative elongation factor complex member B)
- NOC2L (NOC2 like nucleolar associated transcriptional repressor)
- NOC4L (nucleolar complex associated 4 homolog)
- NUBP2 (NUBP iron-sulfur cluster assembly factor 2, cytosolic)
- POP7 (POP7 ribonuclease P/MRP subunit)
- PPP1R14B (protein phosphatase 1 regulatory inhibitor subunit 14B)
- PTGES2 (prostaglandin E synthase 2)
- PUF60 (poly(U) binding splicing factor 60)
- PUSL1 (pseudouridine synthase like 1)
- RBM42 (RNA binding motif protein 42)
- RCE1 (Ras converting CAAX endopeptidase 1)
- RECQL4 (RecQ like helicase 4)
- REEP4 (receptor accessory protein 4)
- RPL8 (ribosomal protein L8)
- RPUSD1 (RNA pseudouridine synthase domain containing 1)
- RRP9 (ribosomal RNA processing 9, U3 small nucleolar RNA binding protein)
- SAC3D1 (SAC3 domain containing 1)
- SCAMP3 (secretory carrier membrane protein 3)
- SDF2L1 (stromal cell derived factor 2 like 1)
- SDF4 (stromal cell derived factor 4)
- SEC61A1 (SEC61 translocon subunit alpha 1)
- SIRT6 (sirtuin 6)
- SLC25A1 (solute carrier family 25 member 1)
- SLC33A2 (solute carrier family 33 member 2)
- SLC35B2 (solute carrier family 35 member B2)
- SLC4A2 (solute carrier family 4 member 2)
- SLC52A2 (solute carrier family 52 member 2)
- SLC75A1 (solute carrier family 75 member 1)
- SLX9 (SLX9 ribosome biogenesis factor)
- SNAPC2 (small nuclear RNA activating complex polypeptide 2)
- SNRPB (small nuclear ribonucleoprotein polypeptides B and B1)
- SPATA2L (spermatogenesis associated 2 like)
- SSNA1 (SS nuclear autoantigen 1)
- STRA13
- SURF4 (surfeit 4)
- TARBP2 (TARBP2 subunit of RISC loading complex)
- TBL3 (transducin beta like 3)
- TELO2 (telomere maintenance 2)
- TMED9 (transmembrane p24 trafficking protein 9)
- TMEM147 (transmembrane protein 147)
- TMEM161A (transmembrane protein 161A)
- TPRA1 (transmembrane protein adipocyte associated 1)
- TRAF7 (TNF receptor associated factor 7)
- TRIM28 (tripartite motif containing 28)
- TRMT61A (tRNA methyltransferase 61A)
- VARS1 (valyl-tRNA synthetase 1)
- WDR18 (WD repeat domain 18)
- YDJC (YdjC chitooligosaccharide deacetylase homolog)
- YIF1A (Yip1 interacting factor homolog A, membrane trafficking protein)
- YKT6 (YKT6 vesicular SNARE protein)
- ZNF408 (zinc finger protein 408)
- ZNF593 (zinc finger protein 593)
- ZNF598 (zinc finger protein 598, E3 ubiquitin ligase)
- ZNF668 (zinc finger protein 668)
- ZNHIT2 (zinc finger HIT-type containing 2)

Set: RFVT2-related riboflavin transporter deficiency ORPHA:572543
